Organism: Homo sapiens
Source: Harmonizome dataset GO Biological Process Annotations 2023
Set type: biological process
Association: gene-biological process associations from curated gene annotations
Measurement: association by literature curation

Genes (26):
- EPHA4 (EPH receptor A4)
- STAT3 (signal transducer and activator of transcription 3)
- IL33 (interleukin 33)
- SIGLEC10 (sialic acid binding Ig like lectin 10)
- GIT1 (GIT ArfGAP 1)
- SERPINE1 (serpin family E member 1)
- ALOX5 (arachidonate 5-lipoxygenase)
- PTPRS (protein tyrosine phosphatase receptor type S)
- EXTL3 (exostosin like glycosyltransferase 3)
- PTPN6 (protein tyrosine phosphatase non-receptor type 6)
- CLDN19 (claudin 19)
- CD109 (CD109 molecule)
- FGF2 (fibroblast growth factor 2)
- CERS2 (ceramide synthase 2)
- CLDN3 (claudin 3)
- RTN4R (reticulon 4 receptor)
- CASK (calcium/calmodulin dependent serine protein kinase)
- RTN4RL1 (reticulon 4 receptor like 1)
- MMRN1 (multimerin 1)
- MDK (midkine)
- AJAP1 (adherens junctions associated protein 1)
- APCS (amyloid P component, serum)
- EPPK1 (epiplakin 1)
- CRK (CRK proto-oncogene, adaptor protein)
- OCRL (OCRL inositol polyphosphate-5-phosphatase)
- REG3A (regenerating family member 3 alpha)

Gene set: negative regulation of response to wounding
Any process that stops, prevents or reduces the frequency, rate or extent of response to wounding. (Gene Ontology, GO_1903035)
Link: http://amigo.geneontology.org/amigo/term/GO_1903035
